sodium channel regulator activity
Mus musculus, Gene Ontology annotations

Binds to and modulates the activity of a sodium channel.

Identifier: GO:0017080
Parent terms: is a ion channel regulator activity
Child terms with annotated genes: sodium channel inhibitor activity (8)
Aspect: molecular function
Evidence codes: IBA biological aspect of ancestor; IDA direct assay; IEA electronic annotation; IMP mutant phenotype; ISO sequence orthology; ISS sequence or structural similarity

Genes annotated directly (23):
- Fgf13 (fibroblast growth factor 13): enables, IMP PMID:21817159; IMP (occurs in regular ventricular cardiac myocyte) PMID:21817159; ISS; IBA; 2 more
- Scn1b (sodium channel, voltage-gated, type I, beta): enables, IEA; ISS; ISO
- Ank3 (ankyrin 3, epithelial): enables, ISS; ISO
- Atp2b4 (ATPase, Ca++ transporting, plasma membrane 4): enables, IMP (has input UniProtKB:Q14524) PMID:18591664
- Sclt1 (sodium channel and clathrin linker 1): enables, ISO; IEA
- Nos1 (nitric oxide synthase 1, neuronal): enables, ISO
- Rangrf (RAN guanine nucleotide release factor): enables, IMP (occurs in fetal cardiomyocyte) PMID:23420830; IBA; IEA; ISO
- Fxyd2 (FXYD domain-containing ion transport regulator 2): enables, IMP PMID:15755730; IBA
- Prss30 (serine protease 30): enables, ISS; ISO
- Scn2b (sodium channel, voltage-gated, type II, beta): enables, IBA; ISO; IEA
- Tmem168 (transmembrane protein 168): enables, ISS; IEA; ISO
- Ywhah (tyrosine 3-monooxygenase/tryptophan 5-monooxygenase activation protein, eta polypeptide): enables, IEA; ISO; ISS PMID:16728661
- Tmprss3 (transmembrane protease, serine 3): enables, IEA; ISO PMID:12393794
- Snta1 (syntrophin, acidic 1): enables, IBA; ISO
- Fxyd1 (FXYD domain-containing ion transport regulator 1): enables, IMP (occurs in heart) PMID:15563542; IMP (occurs in regular ventricular cardiac myocyte) PMID:17095720; IBA
- Gpld1 (glycosylphosphatidylinositol specific phospholipase D1): enables, IMP (occurs in kidney epithelial cell) PMID:16822939
- Fxyd4 (FXYD domain-containing ion transport regulator 4): enables, ISS; IBA; ISO
- Scn4b (sodium channel, type IV, beta): enables, ISS; IBA; IEA; ISO
- Nedd4l (neural precursor cell expressed, developmentally down-regulated gene 4-like): enables, ISO
- Prss8 (serine protease 8 (prostasin)): enables, IMP (occurs in kidney epithelial cell) PMID:16822939
- Fxyd5 (FXYD domain-containing ion transport regulator 5): enables, IDA PMID:16148001; IBA; IEA; ISO
- Agt (angiotensinogen): enables, ISO
- Fgf12 (fibroblast growth factor 12): enables, IBA; ISO

Genes annotated directly: enables, IEA; ISO (5):
- Scn3b (sodium channel, voltage-gated, type III, beta)
- Ptpn3 (protein tyrosine phosphatase, non-receptor type 3)
- Glrx (glutaredoxin)
- Cav3 (caveolin 3)
- Gpd1l (glycerol-3-phosphate dehydrogenase 1-like)

Genes annotated directly: enables, IBA (5):
Fgf11, Fgf14, Fxyd3, Fxyd6, Fxyd7

Further genes annotated to more specific terms (5):
Nedd4, Ddi2, Camk2d, Commd1, Pcsk9
